Gene set: BL6687 (ASH1L)
Species: Homo sapiens
Database: Harmonizome dataset NURSA Protein Complexes
Set type: protein complex
Association: protein-protein complex associations by identification of protein in complex recovered using IP-MS
Measurement: protein complex by immuno-precipitation followed by mass spectrometry

Genes (97):
TUBB2A, SMARCB1, TUBA1C, TUBA3E, MAP4K4, TOP3B, LMNA, PCBP2, RPL8, TOP2B, HSPA6, TTN, HCFC1, ZNF26, SF3A1, GGCX, TUBB4B, SNX8, SF3B1, NPM1, CNOT1, RIF1, RPS8, TASOR, MKI67,
TAF10, TUBB, CCDC9B, DHRS7C, RPLP0, CEP44, SEPTIN2, TUBB6, LYZ, TPR, RPS6, LCN1, TCOF1, NUCLEOLIN, ARHGEF2, EXOSC8, RBBP7, FNBP4, FLNA, RPS3, PCMTD1, HSPA5, ASH1L, HSPA2, PCMT1,
HSP90AB1, RNF135, HNRNPU, POLR2E, CDC5L, TP53BP1, TARDBP, HNRNPM, FILIP1, EXOSC10, EEF1A2, GABRB1, RFC2, TOP2A, RPSA, IQGAP1, ABCD2, RPL10A, PPP1CB, RPS4X, DDX17, RFC4, ESCO2, EBNA1BP2, FASTKD5,
UBQLN4, CCAR2, HSP90AA1, RUVBL2, TAF4, PRRC2C, DHX9, HSPB1, ACTL6A, HSPA8, DSG1, RPL14, NUMA1, EEF1D, NONO, HSPA1B, WNK1, EIF2B4, HDAC1, VCF1, TASOR2, EEF1G
